positive regulation of cytokine production involved in immune response
Sus scrofa, Gene Ontology annotations

Any process that activates or increases the frequency, rate, or extent of cytokine production that contributes to an immune response.

Identifier: GO:0002720
Parent terms: is a positive regulation of cytokine production; is a positive regulation of production of molecular mediator of immune response; is a regulation of cytokine production involved in immune response
Regulates: positively regulates cytokine production involved in immune response
Child terms with annotated genes: positive regulation of T cell cytokine production (15); positive regulation of natural killer cell cytokine production (2); positive regulation of dendritic cell cytokine production (5); positive regulation of myeloid leukocyte cytokine production involved in immune response (8)
Aspect: biological process
Evidence codes: IBA biological aspect of ancestor; IEA electronic annotation

Genes annotated directly (1):
- CLEC7A (C-type lectin domain containing 7A): involved in, IBA

Genes annotated directly: involved in, IEA (10):
- INAVA (innate immunity activator)
- SPHK2 (sphingosine kinase 2)
- F2RL1 (F2R like trypsin receptor 1)
- WNT5A (Wnt family member 5A)
- TRIM6 (tripartite motif containing 6)
- LACC1 (laccase domain containing 1)
- KIT (KIT proto-oncogene, receptor tyrosine kinase)
- SCIMP (SLP adaptor and CSK interacting membrane protein)
- LAPTM5 (lysosomal protein transmembrane 5)
- IRF5 (interferon regulatory factor 5)

Further genes annotated to more specific terms (23):
- CD226 (CD226 molecule)
- CD74 (CD74 molecule)
- CD81 (CD81 molecule)
- CLNK (cytokine dependent hematopoietic cell linker)
- DDX21 (DExD-box helicase 21)
- DENND1B (DENN domain containing 1B)
- IL18 (interleukin 18)
- IL18R1 (interleukin 18 receptor 1)
- IL1B (interleukin 1 beta)
- IL1R1 (interleukin 1 receptor type 1)
- IL4 (interleukin 4)
- MALT1 (MALT1 paracaspase)
- MIF (macrophage migration inhibitory factor)
- PLCG2 (phospholipase C gamma 2)
- RIGI (RNA sensor RIG-I)
- RSAD2 (radical S-adenosyl methionine domain containing 2)
- SECTM1 (secreted and transmembrane 1)
- SEMA7A (semaphorin 7A)
- SLAMF1 (signaling lymphocytic activation molecule family member 1)
- TBX21 (T-box transcription factor 21)
- TRAF2 (TNF receptor associated factor 2)
- TRAF6 (TNF receptor associated factor 6)
- XCL1 (chemokine (C motif) ligand 1)
